succinyl-CoA:3-oxoacid transferase deficiency pathway
Homo sapiens, Rat Genome Database Pathway Ontology annotations

An acidosis caused by alteration in the ketone bodies metabolic pathway due to defects in the 3-oxoacid CoA transferase 1 enzyme.

Identifier: PW:0002549
Synonyms: ketoacidosis due to SCOT deficiency pathway; SCOT deficiency pathway; succinyl-CoA:acetoacetate transferase deficiency pathway
Parent terms: is a acidosis pathway
Evidence codes: EXP inferred from experiment

Genes annotated directly: EXP from SMPDB (5):
- ACAT1 (acetyl-CoA acetyltransferase 1)
- BDH1 (3-hydroxybutyrate dehydrogenase 1)
- HMGCL (3-hydroxy-3-methylglutaryl-CoA lyase)
- HMGCS2 (3-hydroxy-3-methylglutaryl-CoA synthase 2)
- OXCT1 (3-oxoacid CoA-transferase 1)
